Organism: Escherichia coli K-12 MG1655
Source: iModulonDB, dataset modulome
Method: independent component analysis of an RNA expression compendium
Expression variance explained: 0.15%

Member genes:
- nadA (b0750): quinolinate synthase [Nucleotide transport and metabolism]
- pnuC (b0751): nicotinamide riboside transporter [Coenzyme transport and metabolism]
- nadB (b2574): L-aspartate oxidase [Coenzyme transport and metabolism]

iModulon: NAD iModulon
Regulator: NadR
Function: NAD biosynthesis
Category: Cofactor Metabolism
Overlap with the known regulon: precision 100%, recall 75%
